# Mitf (melanogenesis associated transcription factor)

Organism: Mus musculus
Source: TransmiR v3, literature

Repressed microRNAs (1):
- mmu-mir-541: PMID 24722296
